# autosomal dominant isolated macrothrombocytopenia 2

Organism: Homo sapiens
Source: Alliance of Genome Resources disease annotations
Evidence codes: IAGP association of genotype and phenotype

A thrombocytopenia that is characterized by the finding of low platelet numbers and abnormally large platelets with irregular shapes that has material basis in heterozygous mutation in the TUBA8 gene on chromosome 22q11.

Associated genes (1):
- TUBA8 (tubulin alpha 8): implicated, IAGP

Identifier: DOID:0060995
Synonyms: Isolated Macrothrombocytopenia 2, Autosomal Dominant; MACTHC2; TUBA8-RELATED CONDITION
Parent terms: is a autosomal dominant disease; is a Isolated Macrothrombocytopenia
